Gene set: high voltage-gated calcium channel activity
Species: Homo sapiens
Database: Harmonizome dataset GO Molecular Function Annotations
Description: Catalysis of the transmembrane transfer of a calcium ion by a high voltage-gated channel. A high voltage-gated channel is a channel whose open state is dependent on high voltage across the membrane in which it is embedded. (Gene Ontology, GO_0008331)
Link: http://amigo.geneontology.org/amigo/term/GO:0008331
Set type: molecular function
Association: gene-molecular function associations from curated gene annotations
Measurement: association by literature curation

Genes (10):
CACNA1A, CACNA1B, CACNA1C, CACNA1D, CACNA1E, CACNA1F, CACNA1S, CACNB1, CACNB2, CACNB3
